GO term: transcription coactivator binding
Species: Bos taurus
Database: Gene Ontology annotations
Description: Binding to a transcription coactivator, a protein involved in positive regulation of transcription via protein-protein interactions with transcription factors and other proteins that positively regulate transcription. Transcription coactivators do not bind DNA directly, but rather mediate protein-protein interactions between activating transcription factors and the basal transcription machinery.
Identifier: GO:0001223
Parent terms: is a transcription coregulator binding
Aspect: molecular function
Evidence codes: IEA electronic annotation; ISS sequence or structural similarity

Genes annotated directly (1):
- HIF1A (hypoxia inducible factor 1 subunit alpha): enables, IEA; ISS

Genes annotated directly: enables, IEA (24):
- GATA2 (GATA binding protein 2)
- TERT (telomerase reverse transcriptase)
- LHX3 (LIM homeobox 3)
- NR4A3 (nuclear receptor subfamily 4 group A member 3)
- GATA1 (GATA binding protein 1)
- CCNT2 (cyclin T2)
- ZBTB8A (zinc finger and BTB domain containing 8A)
- RXRA (retinoid X receptor alpha)
- MED1 (mediator complex subunit 1)
- GATA6 (GATA binding protein 6)
- PPARD (peroxisome proliferator activated receptor delta)
- ESR1 (estrogen receptor 1)
- RELA (RELA proto-oncogene, NF-kB subunit)
- AR (androgen receptor)
- RPL23 (ribosomal protein L23)
- CDK9 (cyclin dependent kinase 9)
- CTNNBIP1 (catenin beta interacting protein 1)
- NHLH2 (nescient helix-loop-helix 2)
- ZBTB49 (zinc finger and BTB domain containing 49)
- EP300 (E1A binding protein p300)
- ATF7 (activating transcription factor 7)
- SMAD3 (SMAD family member 3)
- GATA4 (GATA binding protein 4)
- CREBBP (CREB binding protein)
